# spleen hyperplasia

Organism: Mus musculus (genes given as human orthologs)
Source: Harmonizome dataset MPO Gene-Phenotype Associations
Set type: phenotype
Association: gene-phenotype associations from phenotyping studies of knockout mice
Measurement: association by various assays depending on phenotype

overdevelopment or increased size, usually due to increased cell number, in the spleen (Mammalian Phenotype Ontology, MP_0000693)

Genes (75):
TIPE2, LYN, MIR451A, CDKN2B, IL10, LTB, PTPRC, HMOX1, IL6ST, RAD50, BCL6, TRAF3IP2, PTGS2, LAT, BHLHE40, LDHA, TNIP1, LCN2, MFGE8, LAT2, GPR83, BCL2L11, CARD11, IL2, BMF,
ESR2, NCKAP1L, FLI1, ZFP36, ITGAL, ASXL1, PTPN2, CDKN1B, ACKR4, ING2, TP53, CDKN2C, NEU1, PPIA, ITFG2, KIT, DTX1, IL2RG, SH2B3, SAC3D1, IL10RB, CBL, IRF8, HPRT1, PLCG2,
PAWR, TANK, INPP5D, IKZF1, PPM1D, UNG, SELL, FOXO3, CCNE1, CDKN1A, MIR144, RELB, MARK2, SIPA1, KLF13, CISH, BNIP3L, CFTR, DIDO1, CYCS, SPI1, TNFRSF11A, PTPN22, GADD45B, WAS

Link: http://www.informatics.jax.org/searches/Phat.cgi?id=MP:0000693
